Organism: Caenorhabditis elegans
Source: WormEnrichr library Phenotypes WormBase 2018
Set type: genes associated with a phenotype

Genes (127):
- abcf-1 (ABC transporter domain-containing protein)
- ani-2 (Anillin-like protein 2)
- arp-11 (Actin-related protein 10)
- atln-1 (GB1/RHD3-type G domain-containing protein)
- byn-1 (Cell adhesion protein byn-1)
- C37C3.2 (Eukaryotic translation initiation factor 5)
- cap-1 (F-actin-capping protein subunit alpha)
- cars-1 (Cysteine--tRNA ligase, cytoplasmic)
- ccf-1 (CCR4-NOT transcription complex subunit 7)
- ccm-3 (Programmed cell death protein 10 homolog)
- cct-1 (T-complex protein 1 subunit alpha)
- cct-2 (T-complex protein 1 subunit beta)
- cct-4 (T-complex protein 1 subunit delta)
- cct-5 (T-complex protein 1 subunit epsilon)
- cct-6 (T-complex protein 1 subunit zeta)
- cct-7 (T-complex protein 1 subunit eta)
- cct-8 (CCT-theta;T-complex protein 1 subunit theta)
- cdk-1 (Cyclin-dependent kinase 1)
- chp-1 (Cysteine and histidine-rich domain-containing protein 1)
- clec-208 (C-type lectin domain-containing protein)
- copb-1 (Coatomer subunit beta)
- copb-2 (putative coatomer subunit beta')
- copg-1 (Coatomer subunit gamma;putative coatomer subunit gamma)
- cpb-1 (Cytoplasmic polyadenylation element-binding protein 1)
- dvc-1 (DNA-dependent metalloprotease dvc-1)
- E03H4.8 (COPA/B second beta-propeller domain-containing protein)
- eef-2 (Elongation factor 2)
- eftu-2 (Tr-type G domain-containing protein)
- egl-45 (Eukaryotic translation initiation factor 3 subunit A)
- ego-1 (RNA-directed RNA polymerase)
- eif-1 (SUI1 domain-containing protein)
- eif-2gamma (protein-synthesizing GTPase)
- eif-3.B (Eukaryotic translation initiation factor 3 subunit B)
- eif-3.D (Eukaryotic translation initiation factor 3 subunit D)
- eif-3.E (Eukaryotic translation initiation factor 3 subunit E)
- erfa-3 (GTP-eEF1A C-terminal domain-containing protein;Tr-type G domain-containing protein)
- F38A1.8 (SRP54-type proteins GTP-binding domain-containing protein)
- F45G2.8 (Mitochondrial import inner membrane translocase subunit tim-16)
- fars-1 (phenylalanine--tRNA ligase)
- gck-1 (Germinal center kinase 1;non-specific serine/threonine protein kinase)
- gld-2 (Poly(A) RNA polymerase gld-2;polynucleotide adenylyltransferase)
- glp-4 (Valine--tRNA ligase)
- ifet-1 (Translational repressor ifet-1)
- iff-1 (Eukaryotic translation initiation factor 5A;Eukaryotic translation initiation factor 5A-1;Translation elongation factor IF5A C-terminal domain-containing protein)
- ima-3 (Importin subunit alpha-3)
- imb-3 (Importin N-terminal domain-containing protein)
- ints-4 (Integrator complex subunit 4/Protein SIEL C-terminal Ig-like domain-containing protein)
- kin-19 (Casein kinase I isoform alpha)
- lars-1 (Leucine--tRNA ligase)
- let-60 (Ras protein let-60)
- lin-41 (Protein lin-41)
- lpd-2 (LiPid Depleted)
- mog-5 (putative pre-mRNA-splicing factor ATP-dependent RNA helicase mog-5)
- mog-7 (GCF C-terminal domain-containing protein)
- mrpl-47 (Large ribosomal subunit protein uL29m)
- nars-1 (Asparagine--tRNA ligase, cytoplasmic)
- nkb-1 (Sodium/potassium-transporting ATPase subunit beta-1)
- noca-1 (Non-centrosomal microtubule array protein 1)
- npp-10 (Nuclear pore complex protein Nup98)
- npp-7 (RanBP2-type domain-containing protein)
- nud-1 (Nuclear migration protein nudC)
- oops-1 (OOcyte Partner of Spe-11 (oops-1))
- paa-1 (putative serine/threonine-protein phosphatase PP2A regulatory subunit)
- pab-1 (Polyadenylate-binding protein)
- pars-1 (proline--tRNA ligase)
- pas-4 (Proteasome subunit alpha type-7)
- pas-5 (Proteasome subunit alpha type-5)
- pbs-2 (Proteasome subunit beta)
- perm-1 (Epimerase domain-containing protein)
- pigb-1 (Mannosyltransferase)
- plrg-1 (Pleiotropic regulator 1)
- pod-1 (Coronin-7)
- prp-19 (Pre-mRNA-processing factor 19)
- prp-8 (Pre-mRNA-splicing factor 8 homolog)
- puf-10 (pseudo)
- puf-5 (Pumilio domain-containing protein 5)
- puf-6 (Pumilio domain-containing protein 6)
- puf-7 (Pumilio domain-containing protein 7)
- R186.3 (ADP-ribosylation factor-related protein 1)
- R186.8 (39S ribosomal protein L33, mitochondrial)
- rab-11.1 (Ras-related protein rab-11.1)
- ran-1 (GTP-binding nuclear protein ran-1)
- rpc-2 (DNA-directed RNA polymerase subunit beta)
- rpl-19 (Large ribosomal subunit protein eL19)
- rpl-4 (Large ribosomal subunit protein uL4)
- rplp-0 (Large ribosomal subunit protein uL10)
- rpn-7 (26S proteasome non-ATPase regulatory subunit 6)
- rps-11 (Small ribosomal subunit protein uS17)
- rps-12 (Small ribosomal subunit protein eS12)
- rps-13 (Small ribosomal subunit protein uS15)
- rps-14 (Small ribosomal subunit protein uS11)
- rps-16 (Small ribosomal subunit protein uS9)
- rps-17 (Small ribosomal subunit protein eS17)
- rps-18 (Small ribosomal subunit protein uS13)
- rps-2 (Small ribosomal subunit protein uS5)
- rps-21 (Small ribosomal subunit protein eS21)
- rps-24 (Small ribosomal subunit protein eS24)
- rps-28 (Small ribosomal subunit protein eS28)
- rps-29 (Small ribosomal subunit protein uS14)
- rps-3 (Small ribosomal subunit protein uS3)
- rps-6 (Small ribosomal subunit protein eS6)
- rpsa-1 (Small ribosomal subunit protein uS2)
- rpt-1 (26S proteasome regulatory subunit 7)
- rpt-3 (putative 26S proteasome regulatory subunit 6B)
- rpt-4 (putative 26S proteasome regulatory subunit 10B)
- sec-23 (Protein transport protein SEC23)
- sec-24.1 (Protein transport protein Sec24C)
- sftb-1 (Splicing factor 3B subunit 1 domain-containing protein)
- skp-1 (mammalian SKIP (Ski interacting protein) homolog)
- snap-29 (Soluble NSF attachment protein 29)
- snr-1 (Small nuclear ribonucleoprotein Sm D3)
- snr-2 (putative small nuclear ribonucleoprotein-associated protein B)
- snr-6 (putative small nuclear ribonucleoprotein E)
- srpa-68 (Signal recognition particle subunit SRP68)
- syf-3 (Pre-mRNA-splicing factor Syf1/CRNKL1-like C-terminal HAT-repeats domain-containing protein)
- T01C3.11 (Spore coat protein;uncharacterized protein)
- T07A9.14 (Small ribosomal subunit protein eS24)
- T26G10.1 (Putative ATP-dependent RNA helicase T26G10.1)
- tads-1 (Replication termination factor 2)
- tba-1 (Tubulin alpha chain)
- tbg-1 (Tubulin gamma chain)
- teg-4 (Splicing factor 3B subunit 3)
- tkr-3 (G-protein coupled receptors family 1 profile domain-containing protein)
- uaf-2 (RNA-binding protein;Splicing factor U2AF 35 kDa subunit)
- Y48G1BL.5 (pseudo)
- Y48G1BM.8 (pseudo)
- Y57E12AL.6 (uncharacterized protein)

Gene set: oocytes small WBPhenotype:0001945
